GO term: sphingolipid binding
Species: Bos taurus
Database: Gene Ontology annotations
Description: Binding to a sphingolipid, a class of lipids containing the long-chain amine diol sphingosine or a closely related base (a sphingoid).
Identifier: GO:0046625
Parent terms: is a lipid binding
Child terms with annotated genes: glycosphingolipid binding (6); ceramide binding (13)
Aspect: molecular function
Evidence codes: IEA electronic annotation; ISS sequence or structural similarity

Genes annotated directly (3):
- PHB2 (prohibitin 2): enables, ISS
- CERKL (ceramide kinase like): enables, IEA
- TRAF2 (TNF receptor associated factor 2): enables, IEA

Further genes annotated to more specific terms (14):
- LAPTM4B (lysosomal protein transmembrane 4 beta)
- CLIP3 (CAP-Gly domain containing linker protein 3)
- PSAP (prosaposin)
- CPTP (ceramide-1-phosphate transfer protein)
- LAMA1 (laminin subunit alpha 1)
- PLA2G4A (phospholipase A2 group IVA)
- GLTP (glycolipid transfer protein)
- MAG (myelin associated glycoprotein)
- PLEKHA8 (pleckstrin homology domain containing A8)
- CERT1 (ceramide transporter 1)
- CLN8 (CLN8 transmembrane ER and ERGIC protein)
- EPDR1 (ependymin related 1)
- VDAC2 (voltage dependent anion channel 2)
- GLTPD2 (glycolipid transfer protein domain containing 2)
